Gene set: cardiac muscle fiber development
Species: Danio rerio
Database: FishEnrichr library Phenotype GeneRIF
Set type: genes linked to the term through PubMed papers that mention both

Genes (12):
ddx39ab dusp6 hspb7 nr2f1a ppardb qkia smyd1a tbx5a tpm3 vegfaa wwtr1 zbtb16a
